interstitial nucleus of Cajal, left
Homo sapiens, Harmonizome dataset Allen Brain Atlas Adult Human Brain Tissue Gene Expression Profiles

Set type: tissue
Association: gene-tissue associations by differential expression of gene across tissues
Measurement: gene expression by microarray

High expression (1635):
FAM151A BAG1 RNF113A IGF1 ILRUN SMC2 LGALS13 GSTT2 CHCHD4 SLC25A28 TIMCC LOC392196 EBP PSKH2 ZFYVE19 RALB HYPK SC5D CYCS DCTN1-AS1 PCK1 DNAJC27 NR0B1 HABP4 SEC62
FKBP2 MTFR1L HEXIM1 MRPL46 TSC22D2 TIMM8A OR2M1P HARS1 TIMCCP1 ABO AUH ONECUT1 EPS8L1 TOX4 PSMD4 PSMC5 SPCS2 SEPTIN6 GREM2 SACM1L HLA-F-AS1 ZNF707 LOC728100 FGF7 KLRB1
TAL1 VRK1 MYBPC3 ZSCAN5A NOP14 SLC25A40 AP5M1 CD274 ZNF705D PLEKHA3 HNRNPUL2 TCF15 TAFA5 SEMA6D FAM215A ACTR8 NDUFB10 AURKA ISCU ALDH5A1 MAGEB1 INSIG2 IL31 MRPL42 ISCA1
HRC SUDS3 IDH3B TGM7 CLCN6 ACTL7A PPTC7 PCDH9 EXOC6B HAS1 GAN OGDH IRAK2 PDHX OR2T34 SLC67A1-AS TFE3 IDH3A PHF23 THAP10 SLC46A3 ACADSB KCTD9 NDUFA12 KRT9
PLEKHB2 TMEM213 GDAP1 MBD2 ESRRG ARL2BP FABP6 ATP5ME CABLES2 SLC6A10P MRPS15 ST3GAL5 ARK2N MRPL21 MARF1 UGT2B10 ARHGAP24 LOC729141 FOXD2 FRA10AC1 FHIT CDV3 NDUFA5 PACSIN2 PRKAR1A
UQCRB UQCC3 INSIG1 ACAT2 APOLD1 KCTD9P6 APBB2 IGFL2 CERK CISD1 FBXO28 CPB1 BLTP3A ATP5PO PFDN2 EIF4E PLAAT5 CHMP4B DNAJC11 INA SDE2 SIK1 SDSL LOC340085 TRIM16
TNFRSF10A LOC389842 TM6SF1 ASAH2 KRT222 KCTD7 ELP5 FST PPARGC1A PIAS2 GATA2 PSMD12 TARS3 CLIP4 SIM1 OTUD7A EXOC3 RIMOC1 NSMCE3 NDUFA6 GK5 C1orf174 WASHC2A ATP5F1EP2 SLC31A1
PLEKHN1 SYCE1L TOR4A ITPRID1 RAB3B CEP43 ESRRB IFT54 G0S2 PARG MRPS9 SUCLA2 ANAPC13 RELT CPEB3 PIGW LOC100287852 SOX18 VEPH1 DYNLL2 SLC25A3 PCNP ANKRD34B LINC00654 SERPINB9
LOC645181 C5AR1 SLC25A15 GPD1L GRIPAP1 SERPINH1 OLR1 H2AZ2 SFXN1 LOC90246 HIBADH ARSF CRIPTO3 STX4 TOMM22 SV2A LDHB MAGEC1 ADAMTS1 BCHE MAP9 SLC34A2 CRKL BRI3BP LTB
LRPPRC MTFR1 SLC20A1 CCDC15 PDE6G SLC6A10PB SHD TPM3P9 LYLDT1 ADGRF2P LPGAT1 ALDH3B2 NUP50 ICOSLG STIP1 SNX27 TNFRSF12A PAFAH1B2 PPP1R27 KLHDC10 CKMT2 RABGEF1 TMEM132C TMEM33 NDUFA9
NALF2 PRY2 ZNF165 SULT4A1 DESI1 STAR OR8H2 DLX3 YBX3 SDK2 IGFL3 MRPL2 BOLA3 BCORP1 SLC38A1 SLC12A6 MOGAT1 DLL4 EIF4E1B MSH2 SARNP ASAP3 ST13P2 SNHG14 KCNE4
KCNA6 UQCRBP1 UQCRHP2 GLYATL1 AKTIP NAA25 WFDC10B DNAJC8 TM2D2 HSD17B3 DNAJC22 MSI1 COX6B1 STXBP6 FMC1 MAP7D2 RNF128 NCOA4 SERPINF2 NDUFS5P2 ADGRE2 LOC100129434 MEX3D GRPEL1 MANF
HSPA4L SLX9P1 UQCRQ ACER2 UQCRHL NPVF NQO2 ZNF367 PEDS1-UBE2V1 RAB20 ZNF385A EID2 SLIT2 DUSP13B MRPL15 SRP68 LINC00261 DHX34 RFX5 STK24 IMMT DACT3 ZBTB9 TGFA CRIPTO
HSPA9 MTIF2 MPC2 FANCI BTG2 GSTO1 CDT1 BLOC1S6 ANKRD42 KLK10 LOC442517 MTX3 MSTO1 GOT2 HSPC081 GARIN5A CNNM2 UGGT1 OR8S1 ATP6V1E1 DTNBP1 OR4F3 PDCL3P4 ADAMTSL1 VDAC2
OR11H4 CHRNG ATP5MC3 SPIB DYNLT5 OR5L2 RRM2B OR6C74 C11ORF48 OR9A2 NTPCR CLEC1A DDIT3 CCDC69 ITSN1 DNAJB1 ITIH6 NDUFB9 IGFBP6 SH3YL1 FOXF1 ARHGEF35 AFG3L2 LIG1 DPH3P1
C17orf75 LOC645195 LCE4A VPREB1 CHRNA2 PHLDA3 FAM135B MICOS10 RNF14 TNMD APOL1 CD79A ACKR5 TMEM63B HSD17B7P2 NFU1 MRPL23 ZNF69 MGC16025 G6PC1 PI4K2A WDFY1 KRTAP13-4 HSPE1P7 ERICH5
GPAT3 FUNDC1 OR6K2 GADD45B BOD1L1 NOM1 MBNL1 ATP5F1C GFM2 LARP4 NOP16 UQCRH SHISA3 C5orf58 CHIA OSBP DLD HSP90AB1 FLJ38576 DBX1 MRPL47 VWA8 CHCHD3 NRIP3 EIF5A2
IL10RA FOXF2 CRACR2A PLEKHA8P1 RNMT CACYBP HRCT1 GAD2 KLHL11 PATE3 ACAN FAM74A1 RAB5A XKR9 AURKC NPY4R TSPY1 COPA SCGB1A1 C1QL1 JUNB PDZD8 PPP4R1 ARFGEF2 ZBTB8OSP1
OPA1 BCO2 HEXA-AS1 GIP HMGB3P22 HORMAD1 IZUMO1R UBE2V2 NCAPH LCE1C UCHL5 CROT ABCG5 ELOVL5 EMG1 RCOR2 LRRC9 GLRB UBE2NL UBLCP1 SLC4A8 SMG9 LOC440173 SCLY SLC39A7
OR2W5 SUPT20HL1 BAALC-AS2 PMFBP1 SIKE1 HHIP-AS1 FGF7P6 EML2 CD46 PTPRK UBOX5 PRODH2 NDST4 SNX24 PIGC OSBPL9 WNT11 HERPUD1 PABPC1L2B ATF5 RBMS3 GLRX5 UBA3 ADSS1 MRGBP
DMXL1 HYOU1 BRAP NUDT12 CABP7 PITPNA SP140L MMP7 FOXA2 LCE1E TIMM50 DNAJA4 CDKN1A ST8SIA1 GOT1 LINC02914 BLZF1 NPCDR1 DOK3 C2CD4D HMGB3P1 NUCB1 CYP51A1 FKBP4 CATSPER3
ATF3 USP38 RBMS2 PDE4C PLEKHA4 DNAI2 NEDD9 KRTAP10-10 NR4A1 LGR5 CADPS SLC7A6 SPATA32 ASRGL1 CNN2 ADAMTSL4-AS1 STAT5A PNPO JPH2 TFF3 MAPT-AS1 OTC RANBP6 SYN3 UBE3C
KRTAP19-8 CH25H ADA GAL3ST1 UBE2O BLVRA SLC25A19 WDPCP KRTAP5-1 GRB14 EIF5AL1 COX6C MON1B IAPP MVK MARCHF2 BORCS5 OR5F1 SPANXN5 PDGFRB RREB1 NKX2-2 CD55 WDR55 RPL23AP53
MTMR7 PROC ZKSCAN2 GDF11 SYAP1 AQP7P1 KLHL6 RNPEPL1 CYSLTR2 CDADC1 RBPJP6 THBD ANKRD17 PHETA2 COX5A PGRMC2 VMA22 SOAT1 DENND1C BCL2L11 OR9Q1 RLN2 GALT CHCHD2P6 PCYOX1L
NDUFB8 INSL4 ZNF705A GAB4 ALKAL1 AMOTL2 LLPH RUFY3 ENTPD5 ZNF592 MFSD2A RBM11 SLC22A1 SMG6 ATG2B OR2M2 TRIM40 HOXB13 HTR1E MISP CHMP7 DKFZP434F142 AKT1S1 SPC24 P2RY1
ATP5F1A FTHL17 CCDC137 VMP1 PDGFB MRPS21 ALPP CPOX ACER3 NDUFA2 OOEP RGS1 HDGF KCNV2 HTR3C ZNF195 DDI2 DNAJC21 GHITM VPS18 NDUFV2 SLC25A10 DSTNP3 OR13C8 SBDSP1
DKFZP434A062 HERC2P2 PIK3CB NDUFA3 OR2T4 RTN3 HNRNPL SLC30A2 HIGD1A CSDE1 DPYSL2 UBE2F GPER1 DMKN GAPDHS GAS2 CUBN TMEM95 ZNF317 TMEM97 APOOL TBX2 PLD1 ECHDC1 GRM2
APOL2 PRM2 RNF126 OR2AT4 LOC154761 TMCO4 LINC00663 CAVIN4 CDCA8 FUNDC2 SGK1 RCAN2 CDCA3 EPM2A FLT1 CCDC17 CARTPT CLEC10A COPS6 NT5DC1 SPTLC2 SLC7A5 NPY6RP FLVCR1-DT CLEC11A
ZNF619 LPCAT2 EMP1 MADCAM1 SMU1 XKRX GON7 URB1-DT FOS ZBTB26 CLCN5 GNLY SSBP1 CDC42BPA MBP EPB41L1 SLC2A3 PIM1 KRT71 PTPDC1 EIF3IP1 MICB SLC6A19 DNAJC6 MYG1
PNPT1 INSYN2B MAP1LC3BP1 FCRL5 PRR13P3 PRR21 CFAP221 FOXQ1 NOTCH3 SGPP2 TMEM41B POLR2C RGS9BP NKX3-1 CLGN HHIP MSLN MITF CCDC157 GATA4 BMPR2 PRDM1 DKK1 ACP5 LOC100130746
SALL3 PHLDA1 TMEM167A GOLPH3 HLA-DPB1 SIGLEC17P LCN1 LRRC8A APOL4 ABCD3 BEND6 CHCHD7 EVI5 DMRTA2 FLYWCH2 COX5B SESN2 TAF8 UBE4B MRPL51 C6orf136 RAB6C SCGB1C1 DOCK9 IGLON5
SLC16A4 PPT1 ZEB2 SRGN THEM4 BLTP1 GIPR MIMS1 RBM12B-AS1 SH3BGRL2 ZNF271P VEGFA OR1L4 TTC39B CALCA TACO1 SLC25A46 VAV2 LOC401010 TSLIG1 PDCL ACER1 DEXI GPR139 KRTAP5-7
OBSCN-AS1 ZNF765 ATP6V1G1 LOC113230 OR2A20P PSMB10 AGXT APOA4 ONECUT3 DNM1P46 RAX ELOVL7 CACNA2D2 FTMT SCN11A ALDH3B1 TMEM217 IL22RA2 OR2A1 MRPL45P2 CNTROB FAM13C SETSIP POLR3D TFDP2
MKLN1 NDUFB1 SLX9 FABP3 LPAL2 WBP4 CISD2 INPP1 EMC3 ZFP36 LHFPL5 F2RL1 ZNF157 LOC493754 TCP11L1 NDUFA7 PRR20A ANKRD29 CFAP184 GDPD4 UVRAG C12orf75 UBL3 GBP4 DLL1
PRDM6 PFDN1 MAD2L1BP NDUFV3 LOC100268168 ZNF672 CLDN22 SLC20A2 GHRL PRSS12 FBLIM1 MTMR4 PRKAA1 CASP2 C16orf46 DNAJC9 RIMKLA RNLS KGD4 ONECUT2 TCHP AHCYL2 FGD5 CLCN4 BMF
P2RY4 APOBEC3D ANKRD13A CTSLP6 ZDHHC8BP HLA-DRB5 RASGEF1B NME8 UEVLD MATN1-AS1 BCAT1 MSANTD4 ENGASE TYR CPTP LINC00923 LIAS BAAT SPRING1 DDA1 TRNP1 ETNK1 LOC100288560 FMO1 CEP63
ESYT2 SEMG1 ZNF280B MYRF-AS1 IGDCC4 AMPD3 HCN4 NDUFB4 PROM2 FAM30A RUSC1-AS1 ADAM7 MYADML MRPL50 AK1 RNFT2 NUDT3 LNPK MIPEP MRPL35 MPP1 HSPA1L RIPPLY1 SNX30 XIRP2
SLC46A1 RBM6 ZBTB33 MBD3L3 VGLL3 IMPA1 ZNF404 F7 HRH4 USP32 CADM4 SCN4A TMEM191A KRTAP10-9 CLTC MRPS11 LDAH SLC25A13 PRRG4 GAS6 CYP11B1 DRAP1 TMEM120A SERINC4 PSME3IP1
ATP2A1 DEFB124 BTF3L4 E2F1 MMEL1 LOC646938 LPAR3 DLAT LINC02381 GLDN C22orf46P USP8 TP73 KCNS3 KLK9 ARL5B STC2 SAMD8 ASB9 RABEP2 RHNO1 MEAF6 OR2T33 TMEM144 FPR1
RBBP9 TCIRG1 LMX1B CTAGE6 UCN SLC31A2 OSM TKTL1 TDRD3 FLVCR1 LOC100128843 CYP3A43 DNAJB11 NEFL DACT2 GRIN2D CCDC25 R3HDML MYH11 SERTAD4-AS1 IMPG2 RAB5B TOB2P1 FDPS KCMF1
IKZF5 ATP1B1 SLIRP IGFBP1 SLC11A2 ERG P2RX3 LOC100132977 TDH FLJ23867 TESK2 PIP DNAI3 PRKACA TARM1 RABL3 ATPAF1 CLEC2L EXOG VCPIP1 WWP1 SLC25A6 GOLGA8J RNPS1P1 LIMS3
SPRTN GLA SERPINB9P1 ATIC MTAP SLC6A13 PKM GATA3 LOC646050 VAMP1 HOXB6 ITCH PES1 SLC25A51P1 PLEKHG4B UBFD1 MGAT5 FKBP9P1 FAR2P1 NTF4 NDUFB7 ST8SIA6 FAM124A STN1 MAN2A1
HOXC4 CCR3 WASHC2C CCIN SRSF9 SLC4A9 MIR3667HG CNTNAP5 CDK2 TMEM175 YIPF5 SARDH KCNQ1DN SAMD10 RABGGTA ARID5A PALM2AKAP2 GLRX2 KRTAP2-1 PCGF2 TMEM201 HSD17B12 NDUFS5P7 GFI1B CDH24
TBC1D15 CD99L2 UBAP1 AMD1 SLAMF1 NEAT1 SLC28A1 MAP2K7 SIM2 PLA2G4D SEC63 DOCK5 LINC01565 NCBP3 LRRC63 GMCL2 KANK4 ADAMTSL4 CERT1 ADPRH TNFRSF21 OLIG3 MTLN EVPLL NUSAP1
AKAP19 HES7 OTUD7B SNX29P2 ZC4H2 ATAD1 FRG2C GDF15 GDAP2 GUCY1A2 CFTR CCDC91 HSPD1 NXPH1 ZNF804A GLRX3 LSM11 B3GNT5 POMC ST6GALNAC3 PODXL SRPK2 ATP13A5 SUGCT ANKRD37
ZNF146 CPLX1 ZNF474 VWF ADCY9 PALS2 NIPA1 WNK3 RTL4 LINC00324 SOCS3 CYB5R2 NME2P1 SOFU1 MEGF10 CXCR4 FAM162A FRYL SLC22A23 MCL1 TUBA3D UBQLN1 CLEC12A RPS28 PMEL
S100A6 TAS2R39 ETV3 PDGFD GCLM DMRT1 OS9 NOL3 LINC02901 TCL1B PTMA PITHD1 ATP5PB HLA-G BICRA SERF2 UMOD LRRC8D ELF1 CD27-AS1 FUT8-AS1 EPB41L4A-AS2 CPS1-IT1 RHOU FDX1
LOC647030 MORF4L1 FGF7P3 DCANP1 LRRC1 AVEN VPS4B OR8G2P CEACAM4 MAFF TMEM125 HUS1B USP54 DNHD1 PWAR5 ZNF763 SIK3 OR2M4 TRIP13 QTRT2 CNR2 TMED2 CRBN DCXR GPR157
DNAJC7 ACYP2 S1PR5 PSMD2 MUC3A DNAJB4 ESR1 CIMIP7 IL6ST RPL23AP7 OR10G8 CDC14C CNIH4 NRG1 VAPA COX7B RNF222 KRTAP9-4 FRK LETM1 ATP1A3 POMP INTS7 ST13P1 TMEM245
AAK1 PFKFB2 SPIRE2 SOX2-OT LGALS4 THOC6 LRP11 MNX1 ZBTB37 SERTAD3 SMARCA5 TMPPE PPARD PIP4K2A RNF149 SRSF6 KRTAP5-2 FLT4 RGS3 PCDH12 KCNJ4 SIAE SGK2 PIEZO2 HES1
ALX3 OTOP2 COQ10B GCGR MAEA MPC1 TTC1 GJD3 TULP4 AFDN ATP5IF1 PPID UCK2 LINC00997 LCOR NSUN4 LIN28B DCTN4 LCK SMIM10 ATXN2 LGALS14 COX6A1 TTC24 PTGIR
JAM3 SLC6A6 PIK3R6 COX8C ANP32D CIMAP2 ADGRF5P1 EIF3C RPL13AP17 CCSER2 NSF RNF214 PDCD10 SLC39A11 DST DIP2B AIRIM ST13 PNOC QKI CDRT4 KRTAP10-7 LOC100129104 FAM194C SILC1
DDX3Y MTERF3 RANBP1 TYW1B SOAT2 MORC1 GIGYF2 FAM184B CD3D CREB5 SPOCK2 PITX2 RIPK4 LOC441454 FDFT1 FAM216A ATXN1L TBC1D4 TMPRSS12 OGFOD1 FSAF1 SLC32A1 AOC1 RAB42 PRPSAP1
SNX16 KMT2D KLHL24 CDH19 CIB3 ZNF746 MECP2 EIF3CL MXRA7 STK3 ITGA5 RBPJ STAMBP LMTK1 MTRF1L RHOQ LOC728743 SERPINB8 PIK3C2B HSPA1B KRABD5 PSMC1 C11orf21 CCR7 PICSAR
EFR3A ZNF790 HAND2 OPN1MW SH3BP4 JKAMP PSMG2 C4BPA SEC23A PXK TMEM64 GMNC HDHD2 NHS OR2A9P PPIP5K2 LOC100128364 MIXL1 PRR18 LINC01191 C2CD2 CMPK1 CARD14 USP31 C7orf57
CD37 ACTL8 PLS1 LOC401021 C12orf76 KRTAP4-12 RPP25 DNER CEP85 LOC728613 CCDC160 OSBPL6 EXTL2 NDUFAB1 SDHAF2 SLC71A1 ARHGAP11A GSTT1 ZNF366 CD300C ZNF676 PICALM ZNF208 C5orf22 ARFRP1
CIMAP1C LOC729164 TMPRSS15 PDGFA TTC4 KRT78 TTTY13 KCNJ14 LOC401913 SPSB4 CSF2RA CCNY WDR37 VDAC1P1 IRAK3 SDHD QDPR MEF2D LINC03122 LCN9 PLAT ACSL5 SNF8 MYO3A ATP5PDP3
SIPA1L2 CD3E CSN1S1 ZSCAN20 H1-7 LINC01249 CDS2 CCL14 INSR ACE MNMIP1 CPA4 MAP1B HCG18 GRAP OR5T3 TRIM29 PCYT1A LOC401480 NTAN1 PRR29 MYO1D MAP3K8 IRX6 OR4D2
RAB3GAP2 FUT3 DYSF SLC5A10 CCN5 EQTN ETS1 HSPA1A SNX1 CCL19 RTKN NUDT15 KIAA1143 PEX19 IGF1R REXO2 CRIPT DHODH NUFIP2 SLC30A6 ACLY PLEKHO2 GREB1L ISOC1 NFE2L3
ABHD3 SECISBP2L CSH1 RSPH6A CHRAC1 MYOT EDA CEBPD MARK1 IGF2-AS PAIP2 NFE2L1 MUC2 HCRTR2 OR11A1 TM6SF2 C15orf62 PDCL3 TMEM196 PLIN4 NKAPL MRPS12 FAM219A SPRY4 ATP11A
SNCG SMCO4 PLCL1 HHAT PLAC4 VAT1L ARHGAP12 LOC727803 BEST1 GREM1 PTP4A1 GH2 PDE8A IDH3G PTGDR2 TMEM165 HOXD9 TROAP CCDC152 MRGPRG-AS1 ZNF565 SFTPC FAM234A IER2 PHF10
PRSS58 ODAD1 ACSL1 EIF2AK3 RNASEH1 PYROXD1 SH2D3A SACS ZKSCAN3 CD6 ADAMTS7P3 PGR SHQ1 SFRP1 TAX1BP1 CRLF2 MLYCD GPX1 USB1 F2RL3 MIPOL1 FAM95B1 TCHH ABTB3 CLRN2
ABTB2 NEIL2 APTX SOD1 ABL1 NEFH CCP110 OR14C36 MTMR2 GADD45A CLN8 MYL6 AIDA GPN1 CXCL16 SLC7A8 SPRR2C OR4D6 XRCC5 DPH3 PTGES3 BTNL9 LOC100131582 AQP8 CFL2
FN3K DUSP1 ASB16 BCLAF3 ESRRA RBP7 IL4R SLC35D2 TAF3 MRPL27 SHTN1 ZDHHC15 RWDD2B RHOQP3 PCSK6 MAFK TNS1 PADI6 SLC6A15 CMC2 FOXD1 FAM186B LOC728819 HSPE1 FXYD4
PLEKHM3 CTSZ ADAM10 WHRN INHBB RBM34 DLX4 ZNF280A ADIPOR2 RGPD8 TLX1 GTF2IRD1 SYT15 FCN1 ISX KRTAP19-2 EIF4E3 KCNH8 KRT8P45 USO1 PRDX3 PLEKHG7 UVSSA C5orf15 CYP27C1
ANGEL1 RASSF10 ZC3H3 ZNF610 EXOC3L2 ZNF808 PRKCSH ZSWIM8 USH1G CARF
